microRNA set: regulation of neuron death (GO:1901214)
Species: Rattus norvegicus
Database: miEAA, GO Annotations indirect mature

microRNAs (1):
rno-miR-378a-3p
